HS618T
Homo sapiens, Harmonizome dataset CCLE Cell Line Gene Expression Profiles

Set type: cell line
Association: gene-cell line associations by differential expression of gene across cell lines
Measurement: gene expression by microarray

High expression (166):
KRTAP4-12, TWIST2, PDE5A, LCE2B, BBS7, HERC4, NABP1, FGF5, COL10A1, INSC, MAGI2-AS3, TRPA1, RND3, TNFRSF11B, CTSC, CHRM2, WNT16, ANKRD35, TBX5, EVA1B, PSG5, MRGPRF, FBLN5, TRNP1, TBX4,
PCDH18, FAM162B, SSTR1, MAPK3, SGIP1, ANO4, TMTC1, ANO10, CTSK, ACVRL1, SYDE1, GREM2, WNT5B, SPON2, RAB3B, CDK15, CHN1, ARSJ, PLA2G15, TMEM204, DSEL, SYNPO2L, ARSK, TCF21, SLC39A13,
PAMR1, BLTP1, SKIC3, DUSP14, PCDHGA11, DAPK3, IL6ST, C1QTNF2, AK5, FLNC, CNTN3, KIFBP, APH1B, ASCC3, DIPK1A, LRRN3, RMDN2, FOXL1, RECK, INMT, WFDC1, ASPN, FOXF1, GIT2, PRRX2,
SGTB, NEXN-AS1, VEGFC, DLL4, ZEB1, LPAR1, PSG2, SPOCD1, PODN, GABARAPL1, COL6A6, SMURF2, PEA15, KIF17, APC, KCNU1, NTAN1, SGCB, CD248, ADH1B, NFASC, MAP1A, CPED1, FOXF2, GLRX,
RANGAP1, ADAM33, NEXN, RTN4, TEKT3, FGF7, MMP19, CAMK1, PSG9, C12orf75, RGMB, SLC35B3, TPRG1L, DCN, TSLIG3A, FHOD3, HTR7P1, CLEC14A, TWSG1, NID2, PSG1, GPR176, ARHGAP24, ARL2BP, ARMC9,
ENG, SURF4, APOBEC3F, NES, PID1, GALNT5, CARD16, ARID5B, LAYN, KCNF1, EEA1, MXRA8, IL12A, TBX2, KRTAP1-5, ACTR1A, GALNT15, MCOLN1, NKX6-1, SCFD2, RNH1, EMILIN1, CYGB, PRKG2, SEC61A1,
SMTN, PSG3, ADGRA2, IRAG1, CASS4, ANGPT1, F2R, HEBP1, SH2D5, MASP1, GSTO1, SPATA7, DKK3, ADAMTS1, PDGFRB, POPDC1

Low expression (143):
- IRX4 (iroquois homeobox 4)
- TM4SF20 (transmembrane 4 L six family member 20)
- IL9 (interleukin 9)
- PHKA1-AS1 (PHKA1 antisense RNA 1)
- IZUMO2 (IZUMO family member 2)
- GARIN1B (golgi associated RAB2 interactor 1B)
- DKFZP586I1420 (uncharacterized protein DKFZp586I1420)
- RPS6KA1 (ribosomal protein S6 kinase A1)
- MBL2 (mannose binding lectin 2)
- GPC5 (glypican 5)
- LILRA1 (leukocyte immunoglobulin like receptor A1)
- FCRL1 (Fc receptor like 1)
- NUDT9P1 (nudix hydrolase 9 pseudogene 1)
- RNF44 (ring finger protein 44)
- LOC100287896
- ZSWIM2 (zinc finger SWIM-type containing 2)
- GATAD2B (GATA zinc finger domain containing 2B)
- RAD21-AS1 (RAD21 antisense RNA 1)
- SMIM24 (small integral membrane protein 24)
- FUCA1 (alpha-L-fucosidase 1)
- CHD7 (chromodomain helicase DNA binding protein 7)
- OTOF (otoferlin)
- AK9 (adenylate kinase 9)
- KDM3A (lysine demethylase 3A)
- CNGB1 (cyclic nucleotide gated channel subunit beta 1)
- CHCT1 (CHD1 helical C-terminal domain containing 1)
- BCO2 (beta-carotene oxygenase 2)
- TET3 (tet methylcytosine dioxygenase 3)
- TBC1D22B (TBC1 domain family member 22B)
- SPATA25 (spermatogenesis associated 25)
- ZNRF2 (zinc and ring finger 2)
- PPM1L (protein phosphatase, Mg2+/Mn2+ dependent 1L)
- CEP95 (centrosomal protein 95)
- N4BP2 (NEDD4 binding protein 2)
- NBR2 (neighbor of BRCA1 lncRNA 2)
- CYP11A1 (cytochrome P450 family 11 subfamily A member 1)
- EPB41 (erythrocyte membrane protein band 4.1)
- ENTREP1 (endosomal transmembrane epsin interactor 1)
- MMAB (metabolism of cobalamin associated B)
- FFAR1 (free fatty acid receptor 1)
- COLEC11 (collectin subfamily member 11)
- RBM39 (RNA binding motif protein 39)
- RSPH1 (radial spoke head component 1)
- DDIT4 (DNA damage inducible transcript 4)
- HOGA1 (4-hydroxy-2-oxoglutarate aldolase 1)
- NARF (nuclear prelamin A recognition factor)
- NEDD4L (NEDD4 like E3 ubiquitin protein ligase)
- KCNA7 (potassium voltage-gated channel subfamily A member 7)
- HEMGN (hemogen)
- EPPIN (epididymal peptidase inhibitor)
- MLLT6 (MLLT6, PHD finger containing)
- CDH5 (cadherin 5)
- H2BC17 (H2B clustered histone 17)
- DSC1 (desmocollin 1)
- CBFA2T2 (CBFA2/RUNX1 partner transcriptional co-repressor 2)
- LINC00326 (long independently transcribed non-coding RNA 326)
- LYPD5 (LY6/PLAUR domain containing 5)
- MIF4GD (MIF4G domain containing)
- ZIC4 (Zic family zinc finger 4)
- KRTAP8-1 (keratin associated protein 8-1)
- ABCB9 (ATP binding cassette subfamily B member 9)
- MS4A4A (membrane spanning 4-domains A4A)
- CCDC160 (coiled-coil domain containing 160)
- SRSF6 (serine and arginine rich splicing factor 6)
- BCL2L11 (BCL2 like 11)
- GPR19 (G protein-coupled receptor 19)
- F11R (F11 receptor)
- AHCY (adenosylhomocysteinase)
- LOC100507564
- BPIFB1 (BPI fold containing family B member 1)
- LOC100507384 (uncharacterized LOC100507384)
- HESX1 (HESX homeobox 1)
- LOC100506258
- DGKD (diacylglycerol kinase delta)
- DKK4 (dickkopf Wnt signaling pathway inhibitor 4)
- SPATA45 (spermatogenesis associated 45)
- FAM222A (family with sequence similarity 222 member A)
- ZBTB44 (zinc finger and BTB domain containing 44)
- C12orf76 (chromosome 12 open reading frame 76)
- SPATA12 (spermatogenesis associated 12)
- SS18L1 (SS18L1 subunit of BAF chromatin remodeling complex)
- ZNF395 (zinc finger protein 395)
- OR7C2 (olfactory receptor family 7 subfamily C member 2)
- CLEC7A (C-type lectin domain containing 7A)
- USF2 (upstream transcription factor 2, c-fos interacting)
- GCH1 (GTP cyclohydrolase 1)
- DENND11 (DENN domain containing 11)
- OTOS (otospiralin)
- SIK1 (salt inducible kinase 1)
- ANGPTL8 (angiopoietin like 8)
- NSUN7 (NOP2/Sun RNA methyltransferase family member 7)
- BTNL2 (butyrophilin like 2)
- RCC2 (regulator of chromosome condensation 2)
- FAM30A (family with sequence similarity 30 member A)
- MYH15 (myosin heavy chain 15)
- KLK10 (kallikrein related peptidase 10)
- FBXO46 (F-box protein 46)
- EAF2 (ELL associated factor 2)
- RPS20 (ribosomal protein S20)
- SH2B2 (SH2B adaptor protein 2)
- CAGE1 (cancer antigen 1)
- DEGS2 (delta 4-desaturase, sphingolipid 2)
- SAMD15 (sterile alpha motif domain containing 15)
- TMEM132E (transmembrane protein 132E)
- ALDH5A1 (aldehyde dehydrogenase 5 family member A1)
- PLCH1 (phospholipase C eta 1)
- ENPEP (glutamyl aminopeptidase)
- TMEM182 (transmembrane protein 182)
- MED13 (mediator complex subunit 13)
- LSMEM1 (leucine rich single-pass membrane protein 1)
- NOP53 (NOP53 ribosome biogenesis factor)
- ITSN2 (intersectin 2)
- ODAM (odontogenic, ameloblast associated)
- HMGCS1 (3-hydroxy-3-methylglutaryl-CoA synthase 1)
- RBBP4 (RB binding protein 4, chromatin remodeling factor)
- PIGA (phosphatidylinositol glycan anchor biosynthesis class A)
- ZSCAN12P1 (zinc finger and SCAN domain containing 12 pseudogene 1)
- UBXN1 (UBX domain protein 1)
- FAM182B (family with sequence similarity 182 member B)
- CYRIB (CYFIP related Rac1 interactor B)
- CPLX3 (complexin 3)
- PIK3C2G (phosphatidylinositol-4-phosphate 3-kinase catalytic subunit type 2 gamma)
- MYCNOS (MYCN opposite strand)
- TM7SF2 (transmembrane 7 superfamily member 2)
- FRAT2 (FRAT regulator of Wnt signaling pathway 2)
- TCF20 (transcription factor 20)
- ECH1 (enoyl-CoA hydratase 1)
- P2RY13 (purinergic receptor P2Y13)
- PLS1 (plastin 1)
- PDK3 (pyruvate dehydrogenase kinase 3)
- HTR3B (5-hydroxytryptamine receptor 3B)
- RMND5A (required for meiotic nuclear division 5 homolog A)
- ATXN7L3B (ataxin 7 like 3B)
- TAF4 (TATA-box binding protein associated factor 4)
- THAP9 (THAP domain containing 9)
- ZMYND15 (zinc finger MYND-type containing 15)
- FLJ31356
- HDAC6 (histone deacetylase 6)
- TPD52 (tumor protein D52)
- METTL25B (methyltransferase like 25B)
- TMEM79 (transmembrane protein 79)
- GP1BA (glycoprotein Ib platelet subunit alpha)
- SLC9A8 (solute carrier family 9 member A8)
